# meiotic attachment of telomere to nuclear envelope

Organism: Xenopus tropicalis
Source: Gene Ontology annotations
Aspect: biological process
Evidence codes: IBA biological aspect of ancestor; IEA electronic annotation

The meiotic cell cycle process in which physical connections are formed between telomeric heterochromatin and the nuclear envelope, facilitating bouquet formation.

Genes annotated directly (3):
- majin (membrane anchored junction protein): involved in, IBA
- terb1 (telomere repeat binding bouquet formation protein 1): acts upstream of or within, IEA | involved in, IBA
- terb2 (telomere repeat binding bouquet formation protein 2): involved in, IBA

Identifier: GO:0070197
Parent terms: is a chromosome attachment to the nuclear envelope; is a meiotic cell cycle process; part of meiotic telomere tethering at nuclear periphery
